microRNA set: EME1
Species: Homo sapiens
Database: miEAA, miRTarBase mature

microRNAs (2):
hsa-miR-192-5p, hsa-miR-215-5p
